Disease: common variable immunodeficiency 6
Species: Homo sapiens
Database: Rat Genome Database disease ontology annotations
Description: A common variable immunodeficiency that has material basis in homozygous mutation in the CD81 gene on chromosome 11p.
Identifier: DOID:0081149
Synonyms: ANTIBODY DEFICIENCY DUE TO CD81 DEFECT; CD81-RELATED CONDITION; CVID6
Parent terms: is a autosomal recessive disease; is a common variable immunodeficiency
Evidence codes: IAGP association of genotype and phenotype

Genes annotated directly (1):
- CD81 (CD81 molecule): IAGP from ClinVar; IAGP from OMIM; IAGP from ClinVar PMID:25741868; 1 more
